Gene list: pax1
Organism: Homo sapiens
Source: Harmonizome dataset GeneRIF Biological Term Annotations
Set type: biological term
Association: gene-biological term associations from literature-supported statements describing functions of genes
Measurement: association by literature curation
paired box 1. This gene is a member of the paired box (PAX) family of transcription factors. Members of the PAX family typically contain a paired box domain and a paired-type homeodomain. These genes play critical roles during fetal development. This gene plays a role in pattern formation during embryogenesis and may be essential for development of the vertebral column. This gene is silenced by methylation in ovarian and cervical cancers and may be a tumor suppressor gene. Mutations in this gene are also associated with vertebral malformations. [provided by RefSeq, Mar 2012] (NCBI Entrez Gene Database, 5075)

Genes (4):
- MEOX1 (mesenchyme homeobox 1)
- SOX1 (SRY-box transcription factor 1)
- NKX3-2 (NK3 homeobox 2)
- PAX1 (paired box 1)
